GO term: transcription regulatory region nucleic acid binding
Species: Canis lupus familiaris
Database: Gene Ontology annotations
Description: Binding to a nucleic acid region that regulates a nucleic acid-based process. Such processes include transcription, DNA replication, and DNA repair.
Identifier: GO:0001067
Parent terms: is a nucleic acid binding
Child terms with annotated genes: transcription cis-regulatory region binding (1218); regulatory region RNA binding (1)
Aspect: molecular function
Further genes annotated only to more specific terms: 1218
Evidence codes: IEA electronic annotation

Genes annotated directly (1):
- LIN54 (lin-54 DREAM MuvB core complex component): enables, IEA
